ZFP42 (ZFP42 zinc finger protein) (part 2 of 2)
Homo sapiens, TFLink, small- and large-scale evidence

Targets, continued:
MYG1, MYH10, MYH9, MYL11, MYL12A, MYL12B, MYL6, MYL6B, MYLIP, MYLK, MYO19, MYO1B, MYO1C, MYO1D, MYO6, MYO9B, MYOCD, MYORG, MYRIP, MZF1, MZT1, MZT2A, MZT2B, N4BP1, N4BP3,
NAA10, NAA15, NAA25, NAA35, NAA40, NAA60, NAA80, NAAA, NAB1, NABP1, NADK, NADK2, NAF1, NAGPA, NAIF1, NALCN, NAMPT, NAP1L4, NAPA, NAPB, NAPEPLD, NARF, NARS1, NAT10, NAT14,
NAT16, NAV2, NBAS, NBEAL1, NBR1, NCAPD2, NCAPG2, NCAPH, NCAPH2, NCBP2, NCBP2AS2, NCBP3, NCOA1, NCOA2, NCOA3, NCOA5, NCSTN, NDC1, NDC80, NDE1, NDEL1, NDFIP1, NDNF, NDOR1, NDRG1,
NDRG4, NDST1, NDST2, NDUFA10, NDUFA2, NDUFA3, NDUFA7, NDUFA9, NDUFAF3, NDUFAF4, NDUFAF8, NDUFB1, NDUFB10, NDUFB2, NDUFB4, NDUFB5, NDUFB6, NDUFC1, NDUFS1, NDUFS3, NDUFS5, NDUFS6, NDUFS7, NDUFS8, NDUFV1,
NDUFV3, NECAP1, NECTIN1, NECTIN3, NEDD1, NEDD4, NEDD4L, NEIL1, NEK1, NEK2, NEK3, NEK7, NELFA, NELFB, NELFE, NELL2, NEMP2, NEO1, NES, NET1, NETO1, NEU1, NEURL2, NEUROG2, NEXN,
NF2, NFAT5, NFATC1, NFATC3, NFE2L2, NFIA, NFIB, NFIX, NFKB2, NFKBIB, NFKBIE, NFKBIL1, NFKBIZ, NFRKB, NFS1, NFX1, NFXL1, NFYA, NFYB, NFYC, NGDN, NGRN, NHLRC3, NHP2, NHSL1,
NIBAN1, NIF3L1, NIFK, NIN, NINJ1, NINL, NIPA2, NIPSNAP1, NIPSNAP2, NIPSNAP3A, NIT2, NKAIN1, NKAIN4, NKAPD1, NKIRAS1, NKTR, NKX1-1, NKX6-1, NLGN1, NLGN2, NLK, NLRP11, NMD3, NME1, NME2,
NME4, NME6, NMNAT1, NMRAL1, NMRK2, NMT1, NMU, NOA1, NOC3L, NOC4L, NOCT, NOL10, NOL4, NOL4L, NOL7, NOL8, NOL9, NOLC1, NONO, NOP14, NOP2, NOP53, NOP56, NOP9, NOSIP,
NOXA1, NOXO1, NPAS1, NPAS3, NPC2, NPHP1, NPHP4, NPLOC4, NPM1, NPM3, NPNT, NPPC, NPRL2, NPTX1, NPTX2, NPTXR, NR1D2, NR1H3, NR2C1, NR2C2, NR2C2AP, NR2F1, NR3C1, NR4A1, NR6A1,
NRARP, NRAS, NRBF2, NRBP1, NRCAM, NRDC, NRDE2, NRG1, NRG2, NRL, NRP2, NRSN2, NRXN2, NSA2, NSD1, NSD2, NSDHL, NSFL1C, NSG1, NSL1, NSMAF, NSMCE2, NSMCE3, NSUN3, NSUN6,
NT5C3A, NT5DC2, NT5E, NT5M, NTAN1, NTHL1, NTN3, NTN4, NTNG1, NTRK2, NUBP2, NUBPL, NUCB2, NUCLEOLIN, NUDC, NUDCD1, NUDT16L1, NUDT18, NUDT19, NUDT2, NUDT21, NUDT3, NUDT4, NUDT4B, NUDT5,
NUDT6, NUDT8, NUDT9, NUF2, NUFIP1, NUFIP2, NUMA1, NUMB, NUP107, NUP133, NUP153, NUP155, NUP160, NUP205, NUP214, NUP35, NUP37, NUP42, NUP43, NUP54, NUS1, NUTF2, NVL, NXF1, NXN,
NXPH4, NYX, OAF, OARD1, OAT, OAZ1, OAZ2, OAZ3, OBSL1, OCIAD1, OCLN, ODAD2, ODAD3, ODF2, ODR4, OGA, OGDH, OGDHL, OGFOD1, OGFOD3, OGFR, OGFRL1, OGG1, OGT, OLA1,
OLFM2, OLFML2A, OLIG1, OPA3, OPCML, OPN3, ORAI1, ORAI2, ORAI3, ORC1, ORC3, ORC4, ORMDL1, ORMDL2, ORMDL3, OSBP2, OSBPL11, OSBPL6, OSBPL8, OSBPL9, OSCAR, OSCP1, OSGEPL1, OSGIN2, OSMR,
OST4, OSTM1, OTOP1, OTUD3, OTUD4, OTUD6B, OTUD7A, OTUD7B, OTULINL, OTX1, OVOL1, OXCT1, OXNAD1, OXR1, OXSR1, P2RX5, P3H1, P4HA1, P4HB, P4HTM, PABIR1, PABIR3, PABPC1, PABPC4, PABPC4L,
PABPN1, PACRG, PACRGL, PACS1, PACSIN3, PAF1, PAFAH1B1, PAFAH2, PAG1, PAH, PAICS, PAIP1, PAK1, PAK2, PALLD, PALM2AKAP2, PALS1, PAM, PAN2, PAN3, PANK2, PANK3, PAQR3, PAQR4, PAQR9,
PARD6A, PARK7, PARL, PARN, PARP1, PARP2, PARP3, PARP6, PARPBP, PASK, PATL1, PATZ1, PAWR, PAX1, PAX2, PAX6, PAX7, PAXBP1, PAXIP1, PBK, PBLD, PBRM1, PBX1, PBX2, PBX3,
PC, PCBD2, PCBP1, PCBP2, PCBP4, PCCB, PCDH1, PCDH18, PCDHB7, PCF11, PCGF1, PCID2, PCIF1, PCLAF, PCLO, PCM1, PCMT1, PCNA, PCNP, PCNT, PCNX1, PCSK4, PCSK5, PCSK7, PDAP1,
PDCD10, PDCD2, PDCD2L, PDCD4, PDCD5, PDCD6IP, PDCD7, PDCL, PDE1C, PDE4A, PDE4B, PDE6D, PDE7A, PDE8A, PDE8B, PDF, PDGFC, PDGFRB, PDHA1, PDHX, PDIA4, PDIK1L, PDK1, PDK2, PDLIM5,
PDP1, PDPK1, PDS5B, PDSS2, PDXDC1, PDXK, PDXP, PDZRN3, PDZRN4, PEAK1, PEAK3, PEBP1, PECR, PEDS1, PEDS1-UBE2V1, PEF1, PELI1, PELI3, PELP1, PENK, PEPD, PER1, PET100, PET117, PEX1,
PEX10, PEX12, PEX13, PEX14, PEX19, PEX3, PEX5, PEX5L, PEX6, PEX7, PFAS, PFDN1, PFDN4, PFDN5, PFDN6, PFKM, PFKP, PFN2, PGAM5, PGAP3, PGBD2, PGBD3, PGBD4, PGBD5, PGD,
PGGHG, PGM2L1, PGM5, PGP, PGR, PGRMC2, PGS1, PHACTR2, PHACTR4, PHB2, PHC1, PHC2, PHETA1, PHF1, PHF10, PHF12, PHF13, PHF19, PHF20L1, PHF21A, PHF21B, PHF23, PHF3, PHF5A, PHF6,
PHF7, PHF8, PHIP, PHKG2, PHLDA3, PHLDB2, PHLPP2, PHPT1, PHYH, PIANP, PIAS1, PIAS2, PIAS3, PIAS4, PIBF1, PICALM, PID1, PIDD1, PIERCE2, PIEZO1, PIEZO2, PIGA, PIGB, PIGBOS1, PIGF,
PIGG, PIGK, PIGL, PIGM, PIGO, PIGP, PIGS, PIGT, PIGU, PIGV, PIGW, PIGX, PIGZ, PIH1D1, PIH1D2, PIK3C2A, PIK3C2B, PIK3CA, PIK3CB, PIK3R1, PIK3R3, PIK3R4, PIKFYVE, PIM1, PIMREG,
PIN1, PINX1, PIP4K2A, PIP4K2B, PIP4P1, PISD, PITHD1, PITPNB, PITPNC1, PITPNM1, PITX1, PITX3, PIWIL4, PJVK, PKIA, PKM, PKMYT1, PKN2, PKNOX1, PKNOX2, PKP2, PKP4, PLA2G15, PLA2G6, PLA2G7,
PLAA, PLAG1, PLAGL1, PLAGL2, PLAU, PLAUR, PLBD2, PLCB1, PLCB4, PLCH1, PLCL2, PLCXD1, PLCXD2, PLEKHA1, PLEKHA5, PLEKHA8, PLEKHB1, PLEKHD1, PLEKHF2, PLEKHG2, PLEKHG4B, PLEKHG5, PLEKHH1, PLEKHJ1, PLEKHM3,
PLEKHO1, PLEKHO2, PLK1, PLK2, PLK3, PLK5, PLPBP, PLPP1, PLPP3, PLPPR3, PLPPR5, PLXDC1, PLXNA3, PLXNA4, PLXNB1, PMEL, PMEPA1, PMPCA, PMPCB, PMS1, PMVK, PNISR, PNKD, PNMA8A, PNMA8B,
PNO1, PNPLA4, PNPLA8, PNPO, PNRC1, PNRC2, POC5, POFUT1, POFUT2, POFUT4, POGK, POGZ, POLA1, POLB, POLD2, POLD3, POLD4, POLDIP2, POLE, POLE3, POLE4, POLG, POLH, POLK, POLM,
POLN, POLR1B, POLR1F, POLR1G, POLR1H, POLR2B, POLR2D, POLR2H, POLR2I, POLR2K, POLR2L, POLR3C, POLR3D, POLR3F, POLR3H, POM121, POM121C, POMGNT2, POMP, POMT2, POMZP3, POP4, POP5, POPDC3, POR,
POT1, POU2F3, POU3F2, POU3F3, POU4F1, POU6F1, PPA1, PPAN, PPAT, PPFIA3, PPFIA4, PPHLN1, PPIB, PPIC, PPID, PPIG, PPIL3, PPIL4, PPM1A, PPM1B, PPM1D, PPM1L, PPM1M, PPME1, PPP1CA,
PPP1CC, PPP1R10, PPP1R11, PPP1R12A, PPP1R12B, PPP1R12C, PPP1R13B, PPP1R13L, PPP1R14C, PPP1R15B, PPP1R21, PPP1R3E, PPP1R3F, PPP1R42, PPP1R7, PPP2CA, PPP2CB, PPP2R1A, PPP2R2D, PPP2R3A, PPP2R3B, PPP2R3C, PPP2R5A, PPP2R5B, PPP2R5C,
PPP2R5E, PPP3CA, PPP3CB, PPP3R1, PPP4C, PPP4R1, PPP4R2, PPP4R3A, PPP4R3B, PPP4R4, PPP5D1P, PPP6C, PPP6R3, PPT1, PPT2, PPWD1, PQBP1, PRADC1, PRC1, PRCC, PRCP, PRDM16, PRDM4, PRDM5, PRDX1,
PRDX2, PRDX3, PRDX6, PRELID1, PREX1, PRH1, PRIMA1, PRIMPOL, PRKAA1, PRKAA2, PRKAB2, PRKACA, PRKACB, PRKAG1, PRKAG2, PRKAR1A, PRKAR2A, PRKAR2B, PRKCE, PRKCH, PRKCI, PRKCSH, PRKCZ, PRKD2, PRKD3,
PRKDC, PRKG2, PRKN, PRKRA, PRKRIP1, PRMT1, PRMT3, PRMT6, PRMT9, PROK2, PRORP, PROS1, PROSER1, PROSER3, PRPF19, PRPF31, PRPF38A, PRPF38B, PRPF39, PRPF4, PRPF40B, PRPF6, PRPH, PRPSAP1, PRPSAP2,
PRR11, PRR14L, PRR3, PRR4, PRR5, PRRC1, PRRC2A, PRRC2B, PRRG2, PRRT1, PRRT4, PRSS23, PRSS35, PRTG, PSAT1, PSCA, PSD3, PSEN2, PSIP1, PSKH1, PSMA1, PSMA2, PSMA3, PSMA5, PSMA7,
PSMB1, PSMB5, PSMB6, PSMB7, PSMC2, PSMC3IP, PSMD1, PSMD10, PSMD11, PSMD12, PSMD13, PSMD14, PSMD2, PSMD4, PSMD6, PSMD8, PSMD9, PSME2, PSME3, PSME4, PSMF1, PSMG1, PSMG2, PSMG4, PSPH,
PSRC1, PSTK, PTAR1, PTBP1, PTBP2, PTBP3, PTCD1, PTCD2, PTDSS1, PTDSS2, PTGES2, PTGES3, PTGES3L, PTH2R, PTHLH, PTK2B, PTMA, PTOV1, PTP4A1, PTP4A2, PTPA, PTPN11, PTPN14, PTPN21, PTPN4,
PTPN9, PTPRA, PTPRE, PTPRF, PTPRG, PTPRS, PTPRZ1, PTRH1, PTRH2, PTRHD1, PTS, PUF60, PUM1, PUM2, PUM3, PURB, PURG, PUS10, PUS7, PUS7L, PUSL1, PVR, PWP1, PWWP2A, PXDC1,
PXDN, PXK, PXMP2, PXT1, PYGO1, PYGO2, PYROXD2, PZP, QARS1, QKI, QPCTL, QPRT, QRICH1, QRSL1, QSER1, QTMAN, QTRT1, QTRT2, R3HCC1L, R3HDM1, R3HDM2, RAB10, RAB11A, RAB11B, RAB11FIP2,
RAB11FIP3, RAB11FIP4, RAB12, RAB14, RAB18, RAB1A, RAB21, RAB22A, RAB23, RAB24, RAB27A, RAB28, RAB2A, RAB2B, RAB30, RAB31, RAB33A, RAB33B, RAB39A, RAB39B, RAB3C, RAB3GAP1, RAB3IL1, RAB40C, RAB4B,
RAB5A, RAB5B, RAB5IF, RAB7A, RAB8A, RAB8B, RABAC1, RABGAP1, RABGAP1L, RABGEF1, RABL3, RAC1, RACGAP1, RACK1, RAD1, RAD17, RAD18, RAD21, RAD51AP1, RAD9A, RAD9B, RAE1, RAF1, RAI1, RAI14,
RALA, RALB, RALBP1, RALGAPA2, RALGAPB, RALY, RAMP1, RAN, RANBP1, RANBP10, RANBP17, RANBP2, RANBP6, RANBP9, RANGAP1, RAP1B, RAP1GAP2, RAP2B, RAPGEF4, RARA, RARS2, RASA1, RASAL1, RASAL3, RASD1,
RASGEF1A, RASGEF1B, RASGRP1, RASGRP2, RASL10B, RASSF1, RASSF10, RASSF3, RASSF7, RASSF8, RAVER2, RAX, RB1CC1, RBBP4, RBBP5, RBBP6, RBBP8NL, RBBP9, RBCK1, RBFA, RBFOX2, RBKS, RBM12, RBM14, RBM15B,
RBM17, RBM18, RBM19, RBM20, RBM22, RBM23, RBM24, RBM26, RBM27, RBM28, RBM39, RBM4, RBM42, RBM45, RBM48, RBM5, RBM6, RBM7, RBM8A, RBMS1, RBMS3, RBMXL1, RBP7, RBPMS, RC3H1,
RC3H2, RCAN1, RCAN2, RCBTB1, RCE1, RCHY1, RCL1, RCN1, RCOR1, RDH14, RDX, RECQL4, RECQL5, REEP3, REEP5, REEP6, REL, RELT, REPIN1, RERE, RESF1, REST, RETREG1, RETREG2, REV3L,
REXO1, REXO2, RFC1, RFC2, RFC3, RFC4, RFC5, RFLNA, RFNG, RFT1, RFX1, RFX3, RFX4, RFX5, RFX6, RFXANK, RGMA, RGMB, RGP1, RGS10, RGS12, RGS2, RGS5, RGS7, RHBDD1,
RHBDD2, RHBDD3, RHEB, RHOBTB3, RHOC, RHOF, RHOQ, RHOT1, RHOT2, RIC1, RIC8A, RIC8B, RICTOR, RIF1, RILP, RILPL1, RIMKLA, RIMKLB, RIMOC1, RIMS1, RIMS2, RIMS4, RING1, RIOK3, RIPK1,
RIPK2, RIPOR1, RITA1, RLF, RLIG1, RMC1, RMDN3, RMI1, RMND1, RMND5B, RMP64, RNASEH1, RNASEH2A, RNASEH2C, RND2, RNF11, RNF115, RNF121, RNF123, RNF126, RNF138, RNF139, RNF141, RNF146, RNF166,
RNF167, RNF182, RNF19A, RNF19B, RNF208, RNF214, RNF220, RNF24, RNF25, RNF26, RNF31, RNF34, RNF38, RNF40, RNF43, RNF5, RNF7, RNFT1, RNFT2, RNGTT, RNH1, RNMT, RNPC3, RNPEPL1, RNPS1,
RO60, ROBO2, ROCK1, ROCK2, ROGDI, ROM1, ROMO1, RP9, RPA1, RPA2, RPAP3, RPE, RPF2, RPGRIP1L, RPIA, RPL10, RPL13, RPL15, RPL18, RPL21, RPL23, RPL24, RPL27A, RPL29, RPL3,
RPL31, RPL32, RPL36, RPL36AL, RPL38, RPL4, RPL41, RPL5, RPL6, RPL7L1, RPL8, RPL9, RPLP2, RPN1, RPN2, RPP14, RPP30, RPRD1B, RPRD2, RPRM, RPS11, RPS13, RPS15A, RPS17, RPS18,
RPS19BP1, RPS2, RPS21, RPS23, RPS26, RPS28, RPS3, RPS6, RPS6KA1, RPS6KA2, RPS6KA5, RPS6KB1, RPS6KB2, RPS7, RPS8, RPTOR, RPUSD2, RRAGC, RRAS2, RRBP1, RREB1, RRM1, RRM2, RRP1, RRP15,
RRP1B, RRP36, RRP7A, RRP9, RSAD1, RSAD2, RSBN1, RSBN1L, RSPH3, RSPH4A, RSPO1, RSPO2, RSPO3, RSRC1, RTF1, RTF2, RTKN2, RTL6, RTN1, RTN3, RTN4, RTN4IP1, RTRAF, RTTN, RUBCN,
RUFY1, RUFY2, RUFY3, RUNDC1, RUNDC3A, RUNDC3B, RUNX1, RUNX1T1, RUSC2, RUSF1, RUVBL1, RWDD1, RXRB, RXRG, RYR2, S100A2, S1PR2, SACM1L, SAE1, SAFB, SAFB2, SALL1, SALL2, SAMD13, SAMD3,
SAMD4A, SAMD4B, SAMD5, SAMD8, SAMTOR, SANBR, SAP30, SAP30BP, SAR1B, SARAF, SARNP, SARS2, SART1, SART3, SASH1, SASS6, SAT2, SATB2, SATL1, SAV1, SAXO1, SBNO1, SBNO2, SC5D, SCAF1,
SCAF11, SCAF8, SCAMP3, SCAMP5, SCAND3, SCAP, SCD, SCFD2, SCG3, SCGB3A1, SCLY, SCN1B, SCN5A, SCN8A, SCN9A, SCNM1, SCRIB, SCRN1, SCRN3, SCUBE1, SCUBE2, SCUBE3, SCYL2, SDC2, SDE2,
SDF2, SDF2L1, SDHA, SDHAF2, SDHB, SDHC, SDK1, SDK2, SDR39U1, SEC13, SEC14L1, SEC22A, SEC22B, SEC22C, SEC23A, SEC23B, SEC24C, SEC31A, SEC61A1, SEC61B, SEC61G, SECISBP2, SECISBP2L, SELENOF, SELENOI,
SELENOK, SELENOT, SELENOW, SEMA3C, SEMA3D, SEMA3F, SEMA4A, SEMA4B, SEMA4C, SEMA5B, SEMA6D, SENP1, SENP2, SENP3, SENP5, SENP6, SENP7, SEPHS1, SEPTIN1, SEPTIN10, SEPTIN11, SEPTIN2, SEPTIN4, SEPTIN6, SEPTIN7,
SEPTIN9, SERBP1, SERGEF, SERHL2, SERP1, SERPINB1, SERPINB8, SERPINE2, SERPING1, SERPINI1, SERTAD2, SERTAD3, SESN1, SESN3, SET, SETD1A, SETD3, SETD4, SETD5, SETMAR, SETX, SEZ6, SF1, SF3A1, SF3A2,
SF3A3, SF3B2, SF3B3, SF3B4, SF3B5, SFMBT1, SFPQ, SFR1, SFRP1, SFRP5, SFSWAP, SFT2D2, SFT2D3, SFTPC, SFXN2, SFXN4, SGCB, SGK3, SGMS1, SGO1, SGO2, SGTA, SGTB, SH2B1, SH2D3C,
SH2D5, SH2D7, SH3BP1, SH3GL1, SH3GL2, SH3PXD2A, SH3PXD2B, SH3RF3, SHANK2, SHANK3, SHARPIN, SHBG, SHC2, SHC4, SHCBP1, SHE, SHF, SHH, SHISA5, SHISA6, SHISA9, SHLD1, SHLD3, SHROOM3, SHTN1,
SIAE, SIAH1, SIDT1, SIDT2, SIGIRR, SIGMAR1, SIK2, SIKE1, SIL1, SIM1, SIM2, SINHCAF, SIRT1, SIRT2, SIRT3, SIRT4, SIVA1, SKA1, SKA2, SKAP1, SKI, SKIC2, SKIC3, SKIC8, SKIDA1,
SKIL, SKOR1, SKP2, SLBP, SLC10A7, SLC12A4, SLC12A5, SLC12A6, SLC12A7, SLC12A8, SLC14A2, SLC16A14, SLC16A2, SLC16A3, SLC16A6, SLC17A7, SLC18A2, SLC18A3, SLC1A2, SLC1A4, SLC1A6, SLC20A1, SLC20A2, SLC22A17, SLC22A23,
SLC22A4, SLC22A5, SLC24A1, SLC24A4, SLC25A10, SLC25A11, SLC25A12, SLC25A15, SLC25A16, SLC25A19, SLC25A23, SLC25A25, SLC25A26, SLC25A29, SLC25A3, SLC25A32, SLC25A36, SLC25A40, SLC25A42, SLC25A44, SLC25A5, SLC25A53, SLC25A6, SLC26A5, SLC27A1,
SLC27A2, SLC27A4, SLC27A5, SLC29A2, SLC29A3, SLC2A1, SLC2A4, SLC30A10, SLC30A2, SLC30A4, SLC30A5, SLC30A9, SLC32A1, SLC33A1, SLC33A2, SLC35A1, SLC35A3, SLC35A4, SLC35A5, SLC35B1, SLC35B2, SLC35B4, SLC35D1, SLC35E1, SLC35E2B,
SLC35F2, SLC35F3, SLC35F4, SLC35F5, SLC35G2, SLC37A3, SLC38A2, SLC38A6, SLC39A1, SLC39A13, SLC39A14, SLC39A6, SLC39A7, SLC3A2, SLC41A3, SLC43A2, SLC46A1, SLC46A3, SLC4A10, SLC4A11, SLC4A1AP, SLC4A2, SLC4A7, SLC5A6, SLC66A1,
SLC6A2, SLC6A20, SLC71A2, SLC71A3P, SLC7A1, SLC7A10, SLC7A14, SLC7A2, SLC7A7, SLC8A1, SLC9A2, SLC9A3, SLC9A5, SLC9A6, SLC9B1, SLF1, SLF2, SLIRP, SLIT3, SLMAP, SLU7, SLX9, SMAD1, SMAD5, SMAD7,
SMAP1, SMARCA4, SMARCA5, SMARCAD1, SMARCD2, SMC3, SMC4, SMCO4, SMCR8, SMG5, SMG6, SMG7, SMG8, SMIM14, SMIM19, SMIM30, SMIM7, SMOX, SMPD1, SMPD4, SMU1, SMURF1, SMYD4, SMYD5, SNAI1,
SNAP23, SNAP29, SNAP47, SNAPC4, SNAPC5, SNCAIP, SNF8, SNPH, SNRNP70, SNRPA, SNRPA1, SNRPC, SNRPD2, SNRPD3, SNRPF, SNRPG, SNRPN, SNTA1, SNTB2, SNTG2, SNUPN, SNW1, SNX11, SNX13, SNX15,
SNX16, SNX17, SNX2, SNX24, SNX25, SNX27, SNX30, SNX32, SNX5, SNX8, SNX9, SOAT1, SOBP, SOCS3, SOCS4, SOCS5, SOD2, SOHLH2, SON, SORBS2, SORBS3, SORCS1, SORCS3, SORT1, SOS1,
SOS2, SOWAHA, SOWAHB, SOWAHC, SOX1, SOX10, SOX13, SOX2, SOX21, SOX5, SOX6, SOX7, SOX8, SP1, SP2, SP3, SP8, SPA17, SPACA9, SPAG5, SPAG7, SPAG9, SPART, SPATA1, SPATA20,
SPATA24, SPATA33, SPATA6, SPATA7, SPATC1L, SPATS2L, SPC25, SPCS2, SPCS3, SPECC1, SPECC1L, SPEF1, SPESP1, SPG11, SPG21, SPG7, SPHK2, SPICE1, SPIDR, SPIN1, SPINDOC, SPINT2, SPIRE2, SPNS1, SPOCK1,
SPOPL, SPPL2A, SPPL2B, SPRED1, SPRED2, SPRED3, SPRING, SPRYD3, SPRYD4, SPSB2, SPSB3, SPTAN1, SPTB, SPTBN4, SPTLC1, SPTLC2, SPTY2D1, SQLE, SQSTM1, SRCAP, SREBF1, SREBF2, SREK1IP1, SRF, SRFBP1,
SRGAP3, SRI, SRP72, SRP9, SRPK1, SRPRA, SRPRB, SRR, SRRD, SRRM1, SRRM2, SRRM3, SRRM5, SRSF1, SRSF10, SRSF11, SRSF2, SRSF3, SRSF5, SRXN1, SS18L1, SS18L2, SSBP1, SSBP2, SSBP3,
SSBP4, SSH2, SSNA1, SSR1, SSR4, SSU72, SSX2IP, ST13, ST20, ST3GAL1, ST3GAL2, ST3GAL4, ST3GAL5, ST6GALNAC2, ST6GALNAC6, ST7L, ST8SIA2, ST8SIA5, STAG2, STAP2, STARD10, STARD3NL, STARD4, STARD7, STAT1,
STAT2, STAT3, STAT5B, STAU1, STAU2, STEEP1, STIL, STIM1, STIP1, STK11IP, STK16, STK24, STK25, STK26, STK32A, STK32C, STK35, STK36, STK38, STK40, STKLD1, STMN1, STOML2, STON2, STOX2,
STRADA, STRADB, STRBP, STRIP1, STRIP2, STRN, STRN3, STX12, STX16, STX16-NPEPL1, STX18, STX3, STXBP3, STXBP5, STXBP5L, STXBP6, STYX, SUB1, SUCLA2, SUCLG2, SUCO, SUGCT, SUGP1, SUGT1, SUMF1,
SUMO1, SUMO2, SUN1, SUPT20H, SUPT3H, SUPT4H1, SUPT6H, SUPT7L, SUPV3L1, SURF4, SUSD5, SUSD6, SUV39H2, SV2B, SWI5, SYAP1, SYK, SYMPK, SYNCRIP, SYNGAP1, SYNGR4, SYNJ1, SYNJ2, SYNPO2, SYP,
SYT4, SYT6, SYT7, SYTL1, SYVN1, SZRD1, SZT2, TAB2, TAC1, TACC1, TACO1, TADA1, TADA2B, TAF10, TAF11, TAF12, TAF13, TAF15, TAF1B, TAF1D, TAF3, TAF5, TAF5L, TAF6L, TAF8,
TAF9, TAF9B, TAFA2, TAFA4, TAGLN, TAGLN3, TALDO1, TANK, TAOK1, TAOK2, TAPT1, TARBP1, TARDBP, TARS1, TARS2, TAS1R1, TAS2R14, TASOR2, TATDN2, TATDN3, TAX1BP1, TAX1BP3, TBC1D1, TBC1D10B, TBC1D13,
TBC1D14, TBC1D15, TBC1D16, TBC1D17, TBC1D22A, TBC1D23, TBC1D2B, TBC1D30, TBC1D31, TBC1D5, TBC1D7, TBC1D9, TBCB, TBCC, TBCCD1, TBCEL, TBCK, TBK1, TBKBP1, TBL1X, TBL1XR1, TBL3, TBP, TBPL1, TBX20,
TBXAS1, TCAF1, TCEA2, TCEANC, TCEANC2, TCERG1, TCF12, TCF15, TCF25, TCF4, TCF7L1, TCF7L2, TCP1, TCP11L2, TCTA, TCTN2, TCTN3, TDG, TDP1, TDRD10, TDRP, TEAD2, TECPR2, TEDC1, TEDC2,
TEF, TEFM, TEKT2, TEN1, TENM3, TENT5A, TEPSIN, TERF1, TERF2, TESC, TESK1, TESMIN, TET1, TET2, TEX10, TEX22, TEX38, TEX9, TFAM, TFAP2A, TFAP2C, TFAP4, TFDP2, TFE3, TFEB,
TFIP11, TFPT, TGFBR2, TGFBR3, TGFBR3L, TGIF2, TGIF2-RAB5IF, TGS1, THADA, THAP12, THAP2, THAP4, THAP5, THAP6, THAP8, THAP9, THBS3, THBS4, THEM4, THEM6, THG1L, THOC1, THOC2, THOC5, THOC7,
THRAP3, THUMPD1, THUMPD3, THYN1, TIAL1, TICAM2, TICRR, TIGAR, TIGD4, TIGD5, TIGD7, TIMM10, TIMM10B, TIMM13, TIMM17B, TIMM21, TIMM22, TIMM29, TIMM44, TIMM50, TIMMDC1, TIPIN, TIRAP, TJAP1, TJP1,
TJP2, TJP3, TK1, TK2, TLCD3A, TLCD5, TLE1, TLE3, TLE4, TLE6, TLK1, TLK2, TLN1, TLN2, TLNRD1, TLX1, TM2D1, TM2D3, TM6SF1, TM9SF2, TM9SF3, TM9SF4, TMA16, TMBIM4, TMBIM6,
TMCC1, TMCO1, TMED2, TMED4, TMED5, TMED7, TMED9, TMEFF1, TMEFF2, TMEM101, TMEM106B, TMEM108, TMEM115, TMEM116, TMEM117, TMEM120A, TMEM126A, TMEM127, TMEM128, TMEM132A, TMEM132B, TMEM134, TMEM143, TMEM147, TMEM14A,
TMEM14B, TMEM14C, TMEM161B, TMEM164, TMEM167B, TMEM168, TMEM169, TMEM170B, TMEM175, TMEM176A, TMEM176B, TMEM179B, TMEM181, TMEM183A, TMEM187, TMEM198, TMEM200A, TMEM200B, TMEM203, TMEM208, TMEM214, TMEM215, TMEM218, TMEM219, TMEM220,
TMEM221, TMEM222, TMEM229B, TMEM230, TMEM231, TMEM237, TMEM240, TMEM242, TMEM245, TMEM248, TMEM250, TMEM253, TMEM254, TMEM255B, TMEM256, TMEM256-PLSCR3, TMEM259, TMEM263, TMEM272, TMEM275, TMEM38A, TMEM38B, TMEM39A, TMEM39B, TMEM41A,
TMEM41B, TMEM42, TMEM45A, TMEM51, TMEM54, TMEM59, TMEM59L, TMEM62, TMEM67, TMEM68, TMEM69, TMEM70, TMEM74, TMEM79, TMEM86A, TMEM87A, TMEM87B, TMEM94, TMEM9B, TMF1, TMOD2, TMPO, TMPPE, TMPRSS2, TMSB10,
TMTC3, TMTC4, TMX1, TMX2, TMX3, TNFAIP1, TNFAIP2, TNFRSF10C, TNFRSF11B, TNFRSF1B, TNIK, TNIP1, TNIP2, TNKS, TNNT1, TNPO2, TNPO3, TNRC18, TNRC6A, TOB1, TOB2, TOE1, TOGARAM1, TOLLIP, TOM1,
TOM1L2, TOMM22, TOMM40, TOMM6, TONSL, TOP1, TOP2B, TOP3A, TOP3B, TOPBP1, TOR1A, TOR1AIP1, TOR1AIP2, TOX2, TOX4, TP53BP1, TP53INP2, TP53TG5, TPBG, TPBGL, TPD52L2, TPK1, TPM1, TPM2, TPM3,
TPM4, TPP2, TPR, TPRA1, TPRG1L, TPRKB, TPRN, TPST1, TPT1, TRA2B, TRABD2A, TRAF7, TRAIP, TRAJ23, TRAJ24, TRAK1, TRAK2, TRAM1, TRAM1L1, TRAP1, TRAPPC10, TRAPPC13, TRAPPC2, TRAPPC2B, TRAPPC2L,
TRAPPC3, TRAPPC6A, TRAPPC9, TRAV13-2, TRDMT1, TREX1, TREX2, TRHDE, TRIAP1, TRIB1, TRIM23, TRIM26, TRIM3, TRIM33, TRIM35, TRIM36, TRIM37, TRIM39, TRIM41, TRIM47, TRIM52, TRIM65, TRIM7, TRIOBP, TRIP10,
TRIP11, TRIP12, TRIP13, TRIP4, TRIR, TRIT1, TRMT1, TRMT10A, TRMT10B, TRMT10C, TRMT11, TRMT13, TRMT2A, TRMT44, TRMT5, TRMT6, TRMT61A, TRMT61B, TRMU, TRNAU1AP, TRNP1, TRPC1, TRPM7, TRUB1, TSC1,
TSC2, TSC22D1, TSC22D4, TSEN2, TSEN54, TSFM, TSG101, TSGA10, TSHZ2, TSKU, TSLIG1, TSLIG2, TSLIG3B, TSLP, TSN, TSNAXIP1, TSPAN10, TSPAN3, TSPAN31, TSPAN4, TSPAN5, TSPAN9, TSR2, TSR3, TST,
TTBK1, TTBK2, TTC1, TTC16, TTC17, TTC19, TTC21A, TTC21B, TTC23L, TTC27, TTC29, TTC3, TTC8, TTC9C, TTI1, TTK, TTLL1, TTLL11, TTLL12, TTLL5, TTLL6, TTLL7, TTYH2, TUB, TUBA1B,
TUBA4A, TUBB2A, TUBB2B, TUBB3, TUBD1, TUBE1, TUBGCP2, TUBGCP3, TUBGCP6, TUFM, TULP4, TUT4, TUT7, TVP23B, TWF1, TWNK, TWSG1, TXK, TXLNG, TXN2, TXNDC11, TXNDC12, TXNDC15, TXNDC16, TXNDC17,
TXNDC9, TXNIP, TXNL1, TXNL4A, TXNL4B, TYK2, TYMS, TYRO3, TYW1, TYW3, TZMP1, U2AF1, U2SURP, UACA, UAP1, UBA1, UBA5, UBA52, UBAC1, UBAC2, UBALD1, UBAP2, UBAP2L, UBASH3B, UBB,
UBC, UBE2B, UBE2D1, UBE2D2, UBE2D3, UBE2E2, UBE2E3, UBE2H, UBE2I, UBE2J1, UBE2J2, UBE2N, UBE2Q1, UBE2Q2, UBE2S, UBE2V1, UBE2V2, UBE3B, UBE4A, UBE4B, UBIAD1, UBL3, UBN1, UBP1, UBQLN1,
UBQLN4, UBR1, UBR4, UBR5, UBR7, UBTD2, UBTF, UBXN11, UBXN4, UBXN7, UCHL1, UCHL5, UCK1, UCP2, UFD1, UFL1, UFM1, UGCG, UHMK1, UHRF1, UIMC1, ULBP1, ULK2, ULK4, UMPS,
UNC13A, UNC5A, UNC5B, UNC79, UNC93B1, UNG, UNKL, UPF1, UPP2, UQCC2, UQCC4, UQCC5, UQCC6, UQCRB, UQCRH, UQCRQ, URB2, UROD, UROS, USB1, USE1, USF1, USF3, USO1, USP1,
USP10, USP13, USP14, USP15, USP16, USP19, USP20, USP22, USP28, USP30, USP31, USP32, USP35, USP36, USP38, USP39, USP4, USP40, USP42, USP43, USP45, USP48, USP49, USP54, USP8,
USP9X, USPL1, UTP11, UTP14A, UTP15, UTP18, UTS2B, UVRAG, UVSSA, UXS1, UXT, VAC14, VAMP3, VAMP4, VAMP8, VANGL2, VAPA, VARS1, VASP, VAT1, VAT1L, VAX2, VCAM1, VCF1, VCPKMT,
VDAC1, VDAC2, VDAC3, VEGFA, VEPH1, VEZF1, VEZT, VGLL3, VGLL4, VIM, VIPR1, VIRMA, VKORC1L1, VLDLR, VMA12, VMA21, VMA22, VMP1, VPS11, VPS13A, VPS13B, VPS13C, VPS13D, VPS18, VPS25,
VPS26A, VPS26C, VPS28, VPS29, VPS33A, VPS33B, VPS35L, VPS37A, VPS37C, VPS45, VPS4B, VPS50, VPS51, VPS54, VPS9D1, VRK1, VSIG10, VSTM2L, VTA1, VTI1A, VWA5B1, VWA5B2, VWA8, VWDE, WAC,
WARS1, WARS2, WASF3, WASHC2A, WASHC2C, WASHC5, WASL, WBP1, WBP2, WDCP, WDFY1, WDFY3, WDHD1, WDPCP, WDR11, WDR13, WDR17, WDR18, WDR19, WDR24, WDR25, WDR3, WDR35, WDR36, WDR37,
WDR4, WDR43, WDR46, WDR48, WDR53, WDR5B, WDR62, WDR74, WDR75, WDR77, WDR81, WDR82, WDR83, WDR83OS, WDR90, WDR91, WDTC1, WEE1, WFDC3, WFIKKN1, WHR1, WHRN, WIPF2, WIZ, WNK1,
WNK2, WNT1, WNT3A, WNT5B, WNT6, WNT7B, WNT9B, WRN, WSB1, WSB2, WSCD1, WTAP, WTIP, WWOX, WWP2, WWTR1, XAB2, XBP1, XKR5, XKR6, XPC, XPNPEP3, XPO4, XPO5, XPO6,
XPO7, XPOT, XRCC1, XRCC2, XRCC3, XRN1, XRN2, XRRA1, XXYLT1, YAE1, YAF2, YBEY, YBX1, YES1, YIPF2, YIPF4, YIPF6, YJU2, YJU2B, YKT6, YLPM1, YPEL5, YRDC, YTHDC1, YTHDC2,
YTHDF2, YWHAB, YWHAQ, YWHAZ, YY1AP1, ZBED1, ZBED5, ZBED6, ZBED8L, ZBTB11, ZBTB12, ZBTB14, ZBTB16, ZBTB17, ZBTB18, ZBTB35, ZBTB37, ZBTB4, ZBTB40, ZBTB41, ZBTB43, ZBTB48, ZBTB5, ZBTB7B, ZBTB7C,
ZBTB8A, ZBTB8B, ZC3H11A, ZC3H12A, ZC3H12C, ZC3H13, ZC3H14, ZC3H15, ZC3H18, ZC3H3, ZC3H4, ZC3H6, ZC3H7A, ZC3H7B, ZC3H8, ZC3HC1, ZCCHC10, ZCCHC14, ZCCHC2, ZCCHC24, ZCCHC7, ZCCHC9, ZCRB1, ZCWPW1, ZCWPW2,
ZDHHC13, ZDHHC16, ZDHHC17, ZDHHC22, ZDHHC24, ZDHHC3, ZDHHC5, ZDHHC6, ZDHHC7, ZDHHC8, ZEB2, ZER1, ZFAND2A, ZFAND2B, ZFAND3, ZFAND5, ZFAND6, ZFC3H1, ZFHX3, ZFP1, ZFP14, ZFP30, ZFP36L1, ZFP36L2, ZFP37,
ZFP62, ZFP64, ZFP69, ZFP91, ZFP91-CNTF, ZFPL1, ZFPM2, ZFTA, ZFTRAF1, ZFYVE1, ZFYVE16, ZFYVE21, ZFYVE28, ZGPAT, ZGRF1, ZHX1, ZHX1-C8orf76, ZHX3, ZIC5, ZIK1, ZKSCAN2, ZKSCAN5, ZMAT2, ZMIZ1, ZMIZ2,
ZMPSTE24, ZMYM2, ZMYM3, ZMYM4, ZMYM5, ZMYM6, ZMYND15, ZMYND19, ZMYND8, ZNF10, ZNF106, ZNF107, ZNF133, ZNF138, ZNF140, ZNF143, ZNF146, ZNF148, ZNF160, ZNF165, ZNF177, ZNF18, ZNF180, ZNF181, ZNF185,
ZNF189, ZNF197, ZNF2, ZNF200, ZNF205, ZNF207, ZNF211, ZNF213, ZNF217, ZNF219, ZNF223, ZNF225, ZNF226, ZNF227, ZNF229, ZNF23, ZNF230, ZNF24, ZNF248, ZNF25, ZNF251, ZNF256, ZNF26, ZNF260, ZNF263,
ZNF266, ZNF268, ZNF274, ZNF276, ZNF277, ZNF280B, ZNF280D, ZNF285, ZNF287, ZNF292, ZNF30, ZNF300, ZNF304, ZNF316, ZNF317, ZNF318, ZNF319, ZNF322, ZNF326, ZNF329, ZNF331, ZNF333, ZNF335, ZNF337, ZNF350,
ZNF354A, ZNF358, ZNF365, ZNF367, ZNF383, ZNF384, ZNF385A, ZNF398, ZNF404, ZNF407, ZNF41, ZNF414, ZNF416, ZNF423, ZNF426, ZNF428, ZNF432, ZNF436, ZNF438, ZNF443, ZNF445, ZNF446, ZNF449, ZNF460, ZNF48,
ZNF484, ZNF487, ZNF488, ZNF496, ZNF501, ZNF502, ZNF507, ZNF511, ZNF511-PRAP1, ZNF514, ZNF518A, ZNF521, ZNF524, ZNF525, ZNF532, ZNF540, ZNF543, ZNF544, ZNF547, ZNF548, ZNF549, ZNF550, ZNF552, ZNF554, ZNF559,
ZNF561, ZNF562, ZNF564, ZNF565, ZNF566, ZNF568, ZNF569, ZNF570, ZNF571, ZNF573, ZNF574, ZNF576, ZNF577, ZNF584, ZNF585A, ZNF585B, ZNF586, ZNF587B, ZNF589, ZNF593, ZNF594, ZNF606, ZNF611, ZNF614, ZNF623,
ZNF628, ZNF638, ZNF639, ZNF644, ZNF646, ZNF649, ZNF652, ZNF653, ZNF654, ZNF655, ZNF660, ZNF664, ZNF668, ZNF670, ZNF670-ZNF695, ZNF672, ZNF684, ZNF688, ZNF689, ZNF70, ZNF701, ZNF703, ZNF706, ZNF709, ZNF713,
ZNF721, ZNF738, ZNF74, ZNF746, ZNF747, ZNF749, ZNF75D, ZNF76, ZNF763, ZNF764, ZNF766, ZNF77, ZNF772, ZNF773, ZNF775, ZNF776, ZNF778, ZNF782, ZNF787, ZNF789, ZNF79, ZNF793, ZNF8, ZNF805, ZNF821,
ZNF829, ZNF83, ZNF830, ZNF839, ZNF843, ZNF845, ZNF852, ZNF879, ZNF891, ZNF92, ZNF93, ZNFX1, ZNG1A, ZNG1B, ZNG1C, ZNG1E, ZNHIT2, ZNRD2, ZNRF1, ZNRF2, ZNRF3, ZPR1, ZRANB3, ZRSR2, ZSCAN18,
ZSCAN21, ZSCAN30, ZSCAN9, ZSWIM2, ZSWIM4, ZSWIM6, ZSWIM7, ZSWIM8, ZWILCH, ZWINT, ZYG11B, ZYX, ZZEF1
